CAMK2A
Homo sapiens, Harmonizome dataset Pathway Commons Protein-Protein Interactions

calcium/calmodulin-dependent protein kinase II alpha. The product of this gene belongs to the serine/threonine protein kinases family, and to the Ca(2+)/calmodulin-dependent protein kinases subfamily. Calcium signaling is crucial for several aspects of plasticity at glutamatergic synapses. This calcium calmodulin-dependent protein kinase is composed of four different chains: alpha, beta, gamma, and delta. The alpha chain encoded by this gene is required for hippocampal long-term potentiation (LTP) and spatial learning. In addition to its calcium-calmodulin (CaM)-dependent activity, this protein can undergo autophosphorylation, resulting in CaM-independent activity. Two transcript variants encoding distinct isoforms have been identified for this gene. [provided by RefSeq, Nov 2008] (NCBI Entrez Gene Database, 815)

Link: http://www.ncbi.nlm.nih.gov/gene/815
Set type: interacting protein
Association: protein-protein associations from low-throughput or high-throughput protein-protein interaction data
Measurement: association by data aggregation

Genes (402):
AAK1, ABL1, ABL2, ACTN1, ACTN2, ACTN4, AKAP5, AKAP9, AKT1, ALOX5, ATF1, ATF2, ATM, ATP2A2, ATP2B1, ATP2B2, ATP2B3, ATP2B4, ATR, AURKA, AURKB, BLK, BMP2K, BRAF, CACNA1A,
CACNA1B, CACNA1C, CACNA1D, CACNA1E, CACNA2D2, CACNA2D3, CACNB1, CACNB2, CACNB3, CACNB4, CACNG2, CACNG3, CACNG4, CACNG8, CALM1, CAMK1, CAMK2B, CAMK2D, CAMK2G, CAMK2N2, CAMK4, CAMKK2, CARD11, CATSPER1, CATSPER2,
CATSPER3, CATSPER4, CATSPERB, CATSPERD, CATSPERG, CCL11, CD247, CD3D, CD3E, CD3G, CD4, CD44, CDK1, CDK12, CDK2, CDK3, CDK5, CDK5R1, CDK5R2, CDK7, CDK9, CDKN1B, CEBPB, CHAT, CHMP5,
CLCN3, CLIC2, CNGA1, CNGA3, CNGB1, CNGB3, CREB1, CSK, CSNK1A1, CSNK1A1L, CSNK1D, CSNK1E, CSNK1G1, CSNK1G2, CSNK1G3, CTNNB1, CXCL10, CXCL11, CXCL13, CXCL9, CXCR3, DAPK2, DLG1, DLG3, DLG4,
DLGAP4, EGFR, EPB41L1, EPHA2, EPHA5, EPHA7, EPHB1, EPHB2, EPHB3, EPHB4, ERBB2, ERBB3, ESPL1, ETS1, ETS2, FBXO43, FER, FES, FGR, FKBP1B, FKBP8, FLNA, FYN, FZD2, GAK,
GFAP, GFPT1, GIT1, GLO1, GNAI1, GNAI2, GNAI3, GNAO1, GNAZ, GRIA1, GRIA2, GRIA3, GRIA4, GRIN1, GRIN2A, GRIN2B, GRIN2C, GRIN2D, GSK3A, GSK3B, HCK, HDAC5, HLA-DRA, HLA-DRB1, HNRNPK,
HRAS, HRH1, HSF1, HSP90AA1, HSP90AB1, HTR3A, HTR3B, HTR3C, HTR3D, IFNG, IFNGR1, IFNGR2, IGF1R, IKBKE, INSR, ITGA2B, ITGB1, ITGB1BP1, ITPKA, ITPR1, ITPR2, ITPR3, JAK1, JAK2, KCNC1,
KIF3A, KRT18, LCK, LRRC7, LYN, MAP2K1, MAP2K2, MAP3K11, MAP3K2, MAP3K7, MAP4K2, MAPK1, MAPK10, MAPK14, MAPK15, MAPK3, MAPK9, MAPT, MARK2, MARK3, MCOLN1, MCOLN2, MCOLN3, MDM2, MELK,
MPDZ, MTOR, MYO6, NCOA1, NCOA2, NCOR2, NEFL, NEK11, NEK9, NFAT5, NFATC1, NFATC2, NFATC3, NFATC4, NLK, NOS1, NOS3, NR1H4, NR2F6, NRG1, OPRM1, ORAI1, P2RX1, PAK4, PDC,
PDK3, PDPK1, PDZD11, PF4, PHKG2, PIK3C2A, PLCB3, PLCG1, PLK1, PLK4, PLN, PPM1F, PPP1R14A, PRKAA1, PRKAA2, PRKCG, PRKCQ, PRKDC, PRKN, PSMC5, PTK2, PTK2B, PTK6, PTTG1, RAD23A,
RCHY1, RIMS1, RIPK2, ROCK2, RPS6KA1, RPS6KA3, RPS6KA4, RPS6KA6, RRAD, RRAS, RXRA, RYR1, RYR2, RYR3, SGK1, SH3BP2, SLC10A1, SLC10A2, SLC10A6, SLC12A1, SLC12A2, SLC12A3, SLC13A1, SLC13A2, SLC13A3,
SLC13A4, SLC13A5, SLC17A1, SLC1A1, SLC1A2, SLC1A3, SLC1A6, SLC1A7, SLC20A1, SLC20A2, SLC22A15, SLC22A16, SLC22A4, SLC22A5, SLC23A1, SLC23A2, SLC24A1, SLC24A2, SLC24A3, SLC24A4, SLC24A5, SLC28A1, SLC28A2, SLC28A3, SLC34A1,
SLC34A2, SLC34A3, SLC38A1, SLC38A2, SLC38A3, SLC38A5, SLC3A2, SLC4A10, SLC4A8, SLC5A1, SLC5A11, SLC5A2, SLC5A3, SLC5A4, SLC5A5, SLC5A6, SLC5A7, SLC5A8, SLC5A9, SLC60A2, SLC6A1, SLC6A11, SLC6A12, SLC6A13, SLC6A14,
SLC6A15, SLC6A19, SLC6A2, SLC6A20, SLC6A3, SLC6A4, SLC6A5, SLC6A6, SLC6A7, SLC6A8, SLC6A9, SLC7A6, SLC7A7, SLC8A1, SLC8A2, SLC8A3, SLC9A1, SLC9A2, SLC9A3, SLC9A4, SLC9A5, SLC9B1, SLC9C2, SLK, SLN,
SMAD2, SNCA, SPR, SQSTM1, SRC, SRF, SRI, STAT1, STIM1, STK16, STK4, SYNGAP1, TANC1, TBK1, TCAP, TEC, TH, TNK1, TPCN1, TPCN2, TRDN, TRIM28, TRPA1, TRPC1, TRPC3,
TRPC4, TRPC4AP, TRPC5, TRPC6, TRPC7, TRPM1, TRPM2, TRPM3, TRPM6, TRPM7, TRPM8, TRPV1, TRPV2, TRPV3, TRPV4, TRPV5, TRPV6, TYK2, UBC, ULK3, VIM, WEE1, WNT5A, YES1, YWHAB,
YWHAQ, ZAP70
